Disease: Mucopolysaccharidosis Type IIIA
Species: Homo sapiens
Database: DisGeNET, all sources
UMLS: C0086647
Class: Disease or Syndrome

Score 0.3 or more (4):
SGSH, NAGLU, GNS, HGSNAT

Score 0.1 to 0.3 (1):
SLC26A11

Score below 0.1, mostly text-mined (20):
- IDUA (alpha-L-iduronidase)
- RPS27 (ribosomal protein S27)
- TTK (TTK protein kinase)
- MPEG1 (macrophage expressed 1)
- IDS (iduronate 2-sulfatase)
- ARSB (arylsulfatase B)
- SUMF1 (sulfatase modifying factor 1)
- SNCA (synuclein alpha)
- AAVS1 (adeno-associated virus integration site 1)
- CHAT (choline O-acetyltransferase)
- CSF2 (colony stimulating factor 2)
- EXT1 (exostosin glycosyltransferase 1)
- EXT2 (exostosin glycosyltransferase 2)
- EXTL2 (exostosin like glycosyltransferase 2)
- EXTL3 (exostosin like glycosyltransferase 3)
- ITGAM (integrin subunit alpha M)
- LAMC2 (laminin subunit gamma 2)
- TH (tyrosine hydroxylase)
- OGA (O-GlcNAcase)
- ARMC9 (armadillo repeat containing 9)
